Organism: Homo sapiens
Source: Harmonizome dataset GO Cellular Component Annotations 2015
Set type: cellular component

Genes (50):
- ANXA3 (annexin A3)
- ATP6V0A1 (ATPase H+ transporting V0 subunit a1)
- ATP6V0A2 (ATPase H+ transporting V0 subunit a2)
- ATP6V0A4 (ATPase H+ transporting V0 subunit a4)
- ATP6V0B (ATPase H+ transporting V0 subunit b)
- ATP6V0C (ATPase H+ transporting V0 subunit c)
- ATP6V0D1 (ATPase H+ transporting V0 subunit d1)
- ATP6V0D2 (ATPase H+ transporting V0 subunit d2)
- ATP6V0E1 (ATPase H+ transporting V0 subunit e1)
- ATP6V0E2 (ATPase H+ transporting V0 subunit e2)
- B2M (beta-2-microglobulin)
- CORO1A (coronin 1A)
- CYBA (cytochrome b-245 alpha chain)
- CYBB (cytochrome b-245 beta chain)
- DMBT1 (deleted in malignant brain tumors 1)
- HLA-E (major histocompatibility complex, class I, E)
- HLA-F (major histocompatibility complex, class I, F)
- HLA-G (major histocompatibility complex, class I, G)
- HRG (histidine rich glycoprotein)
- INPP5B (inositol polyphosphate-5-phosphatase B)
- IRGM (immunity related GTPase M)
- LAMP1 (lysosome associated membrane protein 1)
- LAMP2 (lysosome associated membrane protein 2)
- OCRL (OCRL inositol polyphosphate-5-phosphatase)
- RAB10 (RAB10, member RAS oncogene family)
- RAB11A (RAB11A, member RAS oncogene family)
- RAB11B (RAB11B, member RAS oncogene family)
- RAB11FIP1 (RAB11 family interacting protein 1)
- RAB14 (RAB14, member RAS oncogene family)
- RAB20 (RAB20, member RAS oncogene family)
- RAB22A (RAB22A, member RAS oncogene family)
- RAB23 (RAB23, member RAS oncogene family)
- RAB31 (RAB31, member RAS oncogene family)
- RAB32 (RAB32, member RAS oncogene family)
- RAB34 (RAB34, member RAS oncogene family)
- RAB38 (RAB38, member RAS oncogene family)
- RAB39A (RAB39A, member RAS oncogene family)
- RAB43 (RAB43, member RAS oncogene family)
- RAB7A (RAB7A, member RAS oncogene family)
- RAB7B (RAB7B, member RAS oncogene family)
- RAB8A (RAB8A, member RAS oncogene family)
- RAB8B (RAB8B, member RAS oncogene family)
- RAB9A (RAB9A, member RAS oncogene family)
- RAB9B (RAB9B, member RAS oncogene family)
- RILP (Rab interacting lysosomal protein)
- SLC11A1 (solute carrier family 11 member 1)
- TCIRG1 (T cell immune regulator 1, ATPase H+ transporting V0 subunit a3)
- TLR1 (toll like receptor 1)
- TLR6 (toll like receptor 6)
- VAMP7 (vesicle associated membrane protein 7)

Gene set: phagocytic vesicle membrane
The lipid bilayer surrounding a phagocytic vesicle. (Gene Ontology, GO_0030670)
Link: http://amigo.geneontology.org/amigo/term/GO:0030670
